Organism: Sus scrofa
Source: miEAA, miRBase Family precursor

microRNAs (3):
ssc-mir-376a, ssc-mir-376b, ssc-mir-376c

microRNA set: mir-368
